GO term: ephrin receptor activity
Species: Macaca mulatta
Database: Gene Ontology annotations
Description: Combining with an ephrin receptor ligand to initiate a change in cell activity.
Identifier: GO:0005003
Synonyms: Eph receptor activity
Parent terms: is a transmembrane receptor protein tyrosine kinase activity
Child terms with annotated genes: GPI-linked ephrin receptor activity (4); transmembrane-ephrin receptor activity (11)
Aspect: molecular function
Evidence codes: IEA electronic annotation; ISS sequence or structural similarity

Genes annotated directly (1):
- EPHA4 (EPH receptor A4): enables, IEA; ISS

Genes annotated directly: enables, IEA (13):
- EPHA1 (EPH receptor A1)
- EPHA10 (EPH receptor A10)
- EPHA2 (EPH receptor A2)
- EPHA3 (EPH receptor A3)
- EPHA5 (EPH receptor A5)
- EPHA6 (EPH receptor A6)
- EPHA7 (EPH receptor A7)
- EPHA8 (EPH receptor A8)
- EPHB1 (EPH receptor B1)
- EPHB2 (EPH receptor B2)
- EPHB3 (EPH receptor B3)
- EPHB4 (EPH receptor B4)
- EPHB6 (EPH receptor B6)
